SCX (scleraxis bHLH transcription factor)
Homo sapiens, ChEA3 tissue library, hematopoietic

Content: genes co-expressed with the factor in samples of this tissue

Co-expressed genes (300):
ACSM5P1, RPS3AP34, CSRNP2, MYL6P4, ZNF846, EI24P2, SRP72, RPS3AP35, BCAP29, COQ3, DTX4, PGBD3, RBM23, ZNF821, RP11-561N12.1, LL22NC03-22A12.9, CRHR2, WAC, CHRNA4, KL, RP11-271C24.3, RP11-89K11.1, RPL7P11, DENND3, PFN1P12,
SUPT20HL1, CEP135, RP11-1017G21.3, HAPSTR1, MRPL37, AC013286.1, TRIM11, VPS13A, FSTL3, MYL6P3, CRIPTOP7, NGEF, DCUN1D2, RBM14, PSME2, RSU1, TMX1, TP53I13, RP11-382N13.1, HMGB1P14, DNAJC5B, RP11-49K24.6, RAB26, ZDHHC2, DISP1,
CEP55, RP11-330M2.3, CSTF1, RP11-247I13.6, SEPTIN2, FAM162A, SLC2A7, CLEC5A, HMOX2, TBC1D20, FABP5P12, RPS3AP53, PBX2P1, TIMM10, FBLL1, ARMC2, KIF18BP1, ZCCHC9, INPP4B, SERPINI2, RP11-241I20.5, MYO15B, GMIP, RP11-15G8.1, CCER2,
RP11-175I17.6, CSPP1, RP4-781L3.1, TPX2, UBE2Q2, TMEM128, RP11-489M13.1, CHKA, HMGB2P1, MBD4, RP11-692C23.1, CTXND1, RP11-1084A12.1, ARMC12, FKBP3, UBE2L3, COX20P1, AC104389.32, UPK3BL1, LPGAT1, NPAP1P2, RGS19, MTFR2, RPL21P133, RPL7P60,
ACTR3BP3, PSMB1, RP11-804M7.2, RP11-177C12.4, BZW1P2, UBE2L2, ZNF443, PSMD11, UBC, TIMM9P2, RFPL4A, MOV10L1, RPL23AP71, TXNRD1, CIR1P3, RP11-283C24.2, RPL21P24, POLR2I, FERP1, NDUFB4, CFAP20DC, ATIC, ENTPD3, ITIH1, CSMD3,
TUFMP1, RP11-574K11.27, CMAHP, TJAP1, PSKH1, APBA3, ENOX2, P2RY11, RPS3AP50, CD209, RP1-52D1.1, RC3H1, GRM6, CNTLN, EI24, RPS3AP40, ABHD10, RP11-29O13.1, NHP2P2, RPS21P1, MLIP, AP000354.2, WDR11, QRICH1, AC093166.1,
DDX3P3, BOLL, STX1B, VANGL1, NCOA5, WHAMMP2, RP3-399J4.1, RP11-384A12.1, SNRPFP1, SMCHD1, MMAB, POLQ, RP11-1G11.2, C4orf17, CTC-459F4.6, CHRNA3, ALOX15, RPL15P21, TRAF3, HMGB3P1, NAA38, RP11-235G24.2, RPS3AP14, SAP18, ARHGEF1,
PEX14, CNOT9, EED, BOLA2B, PPM1E, HNRNPDL, SRSF8, EPN1, FMO9P, HSPE1P26, MYL6, SH3GL1, SHC1P2, SEC11A, GPHN, ADH5, RP11-366M4.17, UBL3, ARPC5, RP11-275I14.2, PRELID2, ZSWIM8, PRP4K, TNNT2, NAT16,
HTR3B, ABCC6, WBP4, NPHP1, VHL, RPL13AP23, EPHB6, TUFM, MSANTD3, TBCAP2, CMTM6, HSDL2, PAGR1, MCM3AP, PLIN3, FFAR1, VWA8, RBM27, AC013404.1, ATP6V1B2, CCDC9, RPTOR, AKR7A3, RP11-815N9.2, SMCO1,
MAP3K3, SERF1A, SS18, GABRG2, PIAS4, SLC22A20P, MOCOS, TBC1D27P, COX17, ZNF25, DNAJB13, TRAPPC10, PRPS1, RP1-13D10.5, NUP153, NIP7, MTF2, ADCY4, RPS10P14, RP11-274E7.2, POLRMT, PRCP, SNRPGP11, CSPG4P11, RP11-217O12.1,
RP11-566F5.2, PIGN, IL21R, NDUFB9P3, TMEM258, NRG3, CGRRF1, MAP3K1, RASGRF2, RPL21P23, COX20, DDX46, CENPB, CTD-2046J7.1, STAC2, RP11-130N24.2, ALDH6A1, DAPL1, PPIB, RUVBL2, CNR1, C8A, SEMA3B, POLR3E, VWA5B1,
SNAP23, HMGN2P46, RP11-317B17.3, ZNF487, STT3A, CTD-3193K9.1, DNAJC22, MCOLN2, FICD, CTA-242H14.1, BTG1, METRN, DSTYK, GYG1, MRPS30, RP11-298I3.5, IGHV3OR16-11, PRELID3BP5, NDUFB4P5, IRF3, STARD7, ACTG1P23, PHKG1, DSG3, COX6B1P4
